ciliopathy
Danio rerio, Alliance of Genome Resources disease annotations

A syndrome associated with mutations encoding defective proteins, which result in either abnormal function formation or function of cilia.

Identifier: DOID:0060340
Synonyms: ciliopathies
Parent terms: is a monogenic disease; is a syndrome; is a Multiple Abnormalities
Child terms with annotated genes: Alstrom syndrome (1); Joubert syndrome (40); Meckel syndrome (18); Caroli disease (2); Alsahan-Harris syndrome (1); Bardet-Biedl syndrome (29); Ciliary Motility Disorders (75)
Evidence codes: IC inferred by curator; IEA electronic annotation; TAS traceable author statement

Associated genes (44):
- arl6 (ARF like GTPase 6): implicated via orthology, IEA based on arl-6 (Cel)
- b9d1 (B9 domain containing 1): implicated via orthology, IEA based on mksr-1 (Cel)
- b9d2 (B9 domain containing 2): implicated via orthology, IEA based on mksr-2 (Cel)
- bbs4 (Bardet-Biedl syndrome 4): implicated, TAS PMID:22219648
- bbs5 (Bardet-Biedl syndrome 5): implicated via orthology, IEA based on bbs-5 (Cel)
- cc2d1a (coiled-coil and C2 domain containing 1A): implicated, TAS (phk1) PMID:33196317; TAS PMID:33196317
- cc2d2a (coiled-coil and C2 domain containing 2A): implicated via orthology, IEA based on mks-6 (Cel)
- cep290 (centrosomal protein 290): implicated, TAS PMID:18604564
- cox5aa (cytochrome c oxidase subunit 5Aa): implicated, TAS PMID:31094706
- dnai4 (dynein axonemal intermediate chain 4): implicated, TAS PMID:30060180
- fuz (fuzzy planar cell polarity protein): implicated via orthology, IEA based on Fuz (Mmu)
- ift57 (intraflagellar transport 57 homolog (Chlamydomonas)): implicated via orthology, IEA based on che-13 (Cel)
- ift80 (intraflagellar transport 80 homolog (Chlamydomonas)): implicated, TAS PMID:17468754
- invs (inversin): implicated, TAS PMID:18604564
- kif7 (kinesin family member 7): implicated via orthology, IEA based on Kif7 (Mmu)
- map4k1 (mitogen-activated protein kinase kinase kinase kinase 1): implicated via orthology, IEA based on gck-2 (Cel)
- map4k2 (mitogen-activated protein kinase kinase kinase kinase 2): implicated via orthology, IEA based on gck-2 (Cel)
- map4k3a (mitogen-activated protein kinase kinase kinase kinase 3a): implicated via orthology, IEA based on gck-2 (Cel)
- map4k3b (mitogen-activated protein kinase kinase kinase kinase 3b): implicated via orthology, IEA based on gck-2 (Cel)
- map4k5 (mitogen-activated protein kinase kinase kinase kinase 5): implicated via orthology, IEA based on gck-2 (Cel)
- map4k6 (mitogen-activated protein kinase kinase kinase kinase 6): implicated via orthology, IEA based on gck-2 (Cel)
- mkks (MKKS centrosomal shuttling protein): implicated, TAS PMID:18604564
- mks1 (MKS transition zone complex subunit 1): implicated, TAS PMID:18604564
- nherf1a (NHERF family PDZ scaffold protein 1a): implicated, TAS PMID:27055101
- nphp4 (nephronophthisis 4): implicated via orthology, IEA based on nphp-4 (Cel)
- pkd2 (polycystic kidney disease 2): implicated, TAS PMID:30582331
- plk4 (polo-like kinase 4 (Drosophila)): implicated, IC PMID:25344692
- prkg1a (protein kinase cGMP-dependent 1a): implicated via orthology, IEA based on egl-4 (Cel)
- prkg1l (protein kinase cGMP-dependent 1, like): implicated via orthology, IEA based on egl-4 (Cel)
- rab28 (RAB28, member RAS oncogene family): implicated via orthology, IEA based on rab-28 (Cel)
- rpgra (retinitis pigmentosa GTPase regulator a): implicated via orthology, IEA based on RPGR (Hsa)
- rpgrb (retinitis pigmentosa GTPase regulator b): implicated via orthology, IEA based on RPGR (Hsa)
- rpgrip1 (RPGR interacting protein 1): implicated via orthology, IEA based on mks-5 (Cel)
- rpgrip1l (RPGRIP1 like): implicated via orthology, IEA based on mks-5 (Cel)
- sclt1 (sodium channel and clathrin linker 1): implicated via orthology, IEA based on Sclt1 (Mmu)
- si:dkey-243i1.1 (si:dkey-243i1.1): implicated, TAS (sa22657) PMID:29138412
- spry2 (sprouty RTK signaling antagonist 2): implicated via orthology, IEA based on Spry2 (Mmu)
- tekt1 (tektin 1): implicated, TAS PMID:29121203
- tmem67 (transmembrane protein 67): implicated, TAS PMID:23393159; TAS PMID:22121117
- ttc8 (tetratricopeptide repeat domain 8): implicated, TAS PMID:18604564 | implicated via orthology, IEA based on bbs-8 (Cel)
- tulp3 (TUB like protein 3): implicated, TAS PMID:40940409; TAS (uf3) PMID:40940409
- vangl2 (VANGL planar cell polarity protein 2): implicated, TAS PMID:23393159
- wdr11 (WD repeat domain 11): implicated via orthology, IEA based on Wdr11 (Mmu)
- wdr19 (WD repeat domain 19): implicated via orthology, IEA based on Wdr19 (Mmu)

Further genes annotated to more specific terms (130):
ahi1, alms1, angpt2a, ap1b1, arl13b, arl3a, arl3b, armc9, bbip1, bbs1, bbs10, bbs12, bbs2, bbs7, bbs9, brwd1, cby1, ccdc28b, ccdc39, ccdc40, cct5, cenpf, cep104, cep120, cep131,
cep41, cep55l, cfap221, cfap298, cfap300, cfap418, cfap74, ciroz, clxn, cplane1, cspp1b, daw1, dnaaf1, dnaaf11, dnaaf19, dnaaf2, dnaaf3, dnaaf4, dnaaf5, dnaaf6, dnah1, dnah5, dnah7, dnah9, dnah9l,
dnai1.1, dnai1.2, dnai2a, dnai2b, dnajb13, dnal1, dpcd, drc1, drc2, drc4, fam149b1, foxj1a, foxj1b, hbl1, hbl2, hbl4, hydin, ift172, ift27, ift74, inpp5e, kif14, lrrc56, lztfl1, mbl2,
mcidas, nek10, nme5, nme9, nphp1, nphp3, odad1, odad2, odad3, odad4, ofd1, pcsk5a, pcsk5b, pde6d, pibf1, rsph1, rsph3, rsph4a, rsph9, scaper, sdccag8, si:ch211-185a18.2, si:dkey-233k19.3, si:dkeyp-115e12.6, slit2,
spag1a, spag1b, spef2, stk36, sufu, tbc1d32, tctn1, tctn2, tmem107, tmem107l, tmem138, tmem216, tmem218, tmem231, tmem237a, tmem237b, togaram1, tp73, trim32, ttc12, ttc21b, ttll1, tubb2b, tubb4ba, tubb4bb,
txndc15, wdpcp, zic1, zmynd10, znf423
